microRNA set: mannose-ethanolamine phosphotransferase activity (GO:0051377)
Species: Homo sapiens
Database: miEAA, GO Annotations indirect mature

microRNAs (113):
hsa-miR-122-5p, hsa-miR-519d-3p, hsa-miR-520c-3p, hsa-miR-93-5p, hsa-miR-4722-3p, hsa-miR-515-3p, hsa-miR-744-3p, hsa-miR-3934-5p, hsa-miR-640, hsa-miR-1227-5p, hsa-miR-202-5p, hsa-miR-455-3p, hsa-miR-3652, hsa-miR-4640-3p, hsa-miR-520d-3p, hsa-miR-21-5p, hsa-miR-125a-3p, hsa-miR-302d-3p, hsa-miR-520b-3p, hsa-miR-302c-3p, hsa-miR-6747-3p, hsa-miR-337-3p, hsa-miR-6829-3p, hsa-miR-660-3p, hsa-miR-5698,
hsa-miR-764, hsa-miR-6840-3p, hsa-miR-3617-5p, hsa-miR-6754-3p, hsa-miR-641, hsa-miR-25-5p, hsa-miR-5693, hsa-let-7a-5p, hsa-miR-4695-5p, hsa-miR-3663-5p, hsa-miR-4731-5p, hsa-let-7e-5p, hsa-miR-6845-5p, hsa-miR-17-5p, hsa-miR-92b-3p, hsa-miR-512-3p, hsa-miR-6131, hsa-miR-6802-3p, hsa-miR-6843-3p, hsa-miR-371a-5p, hsa-miR-373-5p, hsa-miR-6499-3p, hsa-miR-4423-5p, hsa-miR-27a-3p, hsa-miR-106b-5p,
hsa-miR-378a-5p, hsa-miR-1207-3p, hsa-miR-6848-3p, hsa-miR-302a-3p, hsa-miR-143-5p, hsa-miR-6506-5p, hsa-miR-128-2-5p, hsa-miR-4781-3p, hsa-miR-520a-3p, hsa-miR-371b-5p, hsa-miR-504-3p, hsa-miR-372-3p, hsa-miR-377-5p, hsa-miR-6086, hsa-miR-20b-5p, hsa-miR-6791-3p, hsa-miR-519e-3p, hsa-miR-4537, hsa-miR-665, hsa-miR-1200, hsa-miR-125b-5p, hsa-miR-1976, hsa-miR-4279, hsa-miR-224-5p, hsa-miR-4252,
hsa-miR-4324, hsa-miR-5589-5p, hsa-miR-619-5p, hsa-miR-412-3p, hsa-miR-3924, hsa-miR-371a-3p, hsa-miR-6501-5p, hsa-miR-616-5p, hsa-miR-6821-3p, hsa-miR-335-5p, hsa-miR-568, hsa-miR-520e-3p, hsa-miR-33b-3p, hsa-miR-27b-3p, hsa-miR-302b-3p, hsa-miR-372-5p, hsa-miR-1227-3p, hsa-miR-302e, hsa-miR-212-5p, hsa-miR-373-3p, hsa-miR-6727-3p, hsa-miR-128-1-5p, hsa-miR-552-3p, hsa-miR-6516-5p, hsa-miR-6762-5p,
hsa-miR-145-5p, hsa-miR-3135b, hsa-miR-29b-3p, hsa-miR-5089-5p, hsa-miR-4430, hsa-miR-20a-5p, hsa-miR-8057, hsa-miR-658, hsa-miR-6869-5p, hsa-miR-544b, hsa-miR-6790-3p, hsa-miR-371b-3p, hsa-miR-513a-5p
